Transcription factor: IRF7 (interferon regulatory factor 7)
Species: Homo sapiens
Database: ChEA3 tissue library, liver
Content: genes co-expressed with the factor in samples of this tissue

Co-expressed genes (300):
CIMAP1B, TYMP, PARP12, PARP10, IFI35, IRF9, ISG15, TNFRSF14, HELZ2, MX1, OGFR, SHFL, SLC15A3, UBE2L6, BATF2, UBA7, TOLLIP, GSDMD, DHX58, SELENOO, CDHR5, TMEM175, NAPRT, BST2, OAS1,
SIGLEC1, IFIT1, MYD88, USP18, CD14, SLC66A2, IFIT3, TRIM14, SLC25A28, SCO2, FES, A1BG, PAOX, C8orf82, ACADS, F12, PEX16, LRP3, SLC27A3, F2, IFI6, GALK1, PARP9, OAS3, TICAM1,
CRAT, BCL3, HEXD, GALT, VTN, TFR2, HDAC10, NAPA, HPN, EXOC3L1, GAMT, LIMS2, FGD2, GJB1, LRRC75B, REEP6, SLC25A22, TMEM176A, MAP3K11, OPLAH, PLEKHA4, RGS14, ARHGEF10L, OAS2, ISOC2,
TAPBPL, CPTP, EPSTI1, TRABD, NR1H3, CYP2D6, POLM, XAF1, HERC6, STARD10, FBXW5, ABHD14B, TTC38, FCGRT, SPATA2L, AGPAT2, CYP27A1, FAAH, PROC, AGXT, SERPING1, TST, IFI44, MGAT1, ACBD4,
IL15RA, IFIH1, IFI27, IFFO1, TMEM259, NLRP6, C1QA, NOXA1, FAAP100, SLC38A10, CITED4, FAM3A, NGEF, PPP6R2, OAF, ALDH4A1, LMNTD2, HGFAC, CMPK2, ALG12, C1R, TRIM21, ECI1, DGCR6L, F7,
HSD3B7, RNPEPL1, GHDC, SPSB3, DECR2, C8G, PSD4, ZNF444, PLA1A, RIGI, CEBPB, TYK2, IRF5, CEBPD, MX2, C1QC, TMPRSS6, TOM1, SLC43A1, RBP4, TNFSF12, MASP2, TMUB1, PNMA6A, PHYKPL,
CCM2, RIN3, ACP5, NHERF2, REX1BD, HLA-F, RAB11B, PLIN5, SLC25A47, ASGR2, ACOT2, CFB, SLC25A18, NADK, IFI30, LMF2, IFI44L, PNKD, NIT1, SHARPIN, ASGR1, VPS28, AMBP, LRP5, ARHGAP4,
ARAF, ZNF513, FAM20A, NPEPL1, IGSF8, CHDH, CHKB, OASL, DDX60L, CYBC1, SERPINF2, ORM1, ECHDC3, MRPL23, C19orf12, APBA3, ALKBH7, PGLYRP2, FUOM, RP11-295K3.1, THAP7, EXOC3L4, IFIT5, ALDH16A1, LDHD,
RNH1, SLC16A13, FPGS, CTD-2192J16.22, HAGH, ZBTB7B, MCOLN1, HPX, ZC3H3, EML3, YIF1A, LIME1, SIGIRR, CHST7, APBB3, MED29, AKR7A3, TXNRD2, IGFALS, DHRS3, ARSA, C1S, APOA5, APOC3, TNS2,
PIM3, CCDC106, ASL, ATG16L2, SOX13, SLC67A1, DNAJC30, RARRES2, FHIP1B, KLHL25, IDH2, MSRB1, COQ8B, LGALS9, RTP4, IGFLR1, TMEM53, CXXC5, TELO2, DTX1, THEM6, LTBP3, ABHD8, CAMK1, C2,
OCEL1, MAP1LC3A, CASKIN2, SLC26A1, F10, C4A, DUS3L, SLC25A45, ITIH4, TNK2, MCRIP2, SGK2, FAM174C, NLRC5, POR, GSTK1, TAP1, HERC5, SCLY, SDF2L1, DTX3L, SHROOM1, SLC35C1, FBXL6, LMF1,
QTRT1, MRPL55, ALDH2, CNDP2, ACY1, RSAD2, LRG1, RASSF7, SARDH, ADAMTSL2, FBXL15, COLEC11, LTBR, CCDC159, BOK, ASPG, RPSAP70, TAPBP, COQ8A, STAT2, POLD4, NFAM1, MIB2, IFITM3, GRINA
